SM(d18:0/20:2(11Z,14Z))
Homo sapiens, Harmonizome dataset HMDB Metabolites of Enzymes

Link: http://www.hmdb.ca/metabolites/HMDB13465
Set type: metabolite
Association: protein-metabolite associations by manual literature curation
Measurement: association by literature curation

Genes (50):
- B3GALT5 (beta-1,3-galactosyltransferase 5)
- B3GAT1 (beta-1,3-glucuronyltransferase 1)
- B3GNT5 (UDP-GlcNAc:betaGal beta-1,3-N-acetylglucosaminyltransferase 5)
- CD1A (CD1a molecule)
- CD1B (CD1b molecule)
- CD1C (CD1c molecule)
- CD1D (CD1d molecule)
- CD1E (CD1e molecule)
- CPTP (ceramide-1-phosphate transfer protein)
- ENPP7 (ectonucleotide pyrophosphatase/phosphodiesterase 7)
- GBA2 (glucosylceramidase beta 2)
- GBGT1 (globoside alpha-1,3-N-acetylgalactosaminyltransferase 1 (FORS blood group))
- GLTP (glycolipid transfer protein)
- GLTPD2 (glycolipid transfer protein domain containing 2)
- GM2A (ganglioside GM2 activator)
- GPAA1 (glycosylphosphatidylinositol anchor attachment 1)
- LBP (lipopolysaccharide binding protein)
- NPC2 (NPC intracellular cholesterol transporter 2)
- PIGA (phosphatidylinositol glycan anchor biosynthesis class A)
- PIGB (phosphatidylinositol glycan anchor biosynthesis class B)
- PIGC (phosphatidylinositol glycan anchor biosynthesis class C)
- PIGF (phosphatidylinositol glycan anchor biosynthesis class F)
- PIGG (phosphatidylinositol glycan anchor biosynthesis class G (EMM blood group))
- PIGH (phosphatidylinositol glycan anchor biosynthesis class H)
- PIGK (phosphatidylinositol glycan anchor biosynthesis class K)
- PIGL (phosphatidylinositol glycan anchor biosynthesis class L)
- PIGM (phosphatidylinositol glycan anchor biosynthesis class M)
- PIGN (phosphatidylinositol glycan anchor biosynthesis class N)
- PIGO (phosphatidylinositol glycan anchor biosynthesis class O)
- PIGP (phosphatidylinositol glycan anchor biosynthesis class P)
- PIGQ (phosphatidylinositol glycan anchor biosynthesis class Q)
- PIGS (phosphatidylinositol glycan anchor biosynthesis class S)
- PIGT (phosphatidylinositol glycan anchor biosynthesis class T)
- PIGU (phosphatidylinositol glycan anchor biosynthesis class U)
- PIGV (phosphatidylinositol glycan anchor biosynthesis class V)
- PIGW (phosphatidylinositol glycan anchor biosynthesis class W)
- PIGX (phosphatidylinositol glycan anchor biosynthesis class X)
- PIGY (phosphatidylinositol glycan anchor biosynthesis class Y)
- PIGZ (phosphatidylinositol glycan anchor biosynthesis class Z (Gwada blood group))
- PLCD3 (phospholipase C delta 3)
- PLEKHA8 (pleckstrin homology domain containing A8)
- PLEKHA8P1 (pleckstrin homology domain containing A8 pseudogene 1)
- PSAP (prosaposin)
- SAMD8 (sterile alpha motif domain containing 8)
- SGMS1 (sphingomyelin synthase 1)
- SGMS2 (sphingomyelin synthase 2)
- SMPD1 (sphingomyelin phosphodiesterase 1)
- SMPD2 (sphingomyelin phosphodiesterase 2)
- SMPD3 (sphingomyelin phosphodiesterase 3)
- SMPD4 (sphingomyelin phosphodiesterase 4)
